Organism: Sus scrofa
Source: Gene Ontology annotations
Aspect: biological process
Evidence codes: IEA electronic annotation

Genes annotated directly (2):
- EN1 (engrailed homeobox 1): involved in, IEA
- TMEM63B (transmembrane protein 63B): involved in, IEA

Further genes annotated to more specific terms (1):
- ACE2 (angiotensin converting enzyme 2)

GO term: drinking behavior
The specific behavior of an organism relating to the intake of liquids, especially water.
Identifier: GO:0042756
Synonyms: drinking behaviour
Parent terms: is a feeding behavior
Child terms with annotated genes: angiotensin-mediated drinking behavior (1)
